extracellular polysaccharide biosynthetic process (GO:0045226)
Homo sapiens, miEAA, GO Annotations indirect mature

microRNAs (88):
hsa-let-7a-5p, hsa-miR-106a-5p, hsa-miR-106b-5p, hsa-miR-1224-3p, hsa-miR-1234-3p, hsa-miR-1245a, hsa-miR-143-5p, hsa-miR-150-5p, hsa-miR-17-5p, hsa-miR-186-3p, hsa-miR-188-3p, hsa-miR-192-5p, hsa-miR-202-3p, hsa-miR-204-5p, hsa-miR-20a-5p, hsa-miR-20b-5p, hsa-miR-2114-3p, hsa-miR-215-5p, hsa-miR-221-5p, hsa-miR-26b-5p, hsa-miR-302a-3p, hsa-miR-302b-3p, hsa-miR-302c-3p, hsa-miR-302d-3p, hsa-miR-302e,
hsa-miR-3133, hsa-miR-3163, hsa-miR-3176, hsa-miR-371a-5p, hsa-miR-372-3p, hsa-miR-372-5p, hsa-miR-373-3p, hsa-miR-378a-5p, hsa-miR-3922-3p, hsa-miR-4511, hsa-miR-4659a-3p, hsa-miR-4659b-3p, hsa-miR-4668-3p, hsa-miR-4698, hsa-miR-4731-5p, hsa-miR-4757-5p, hsa-miR-488-3p, hsa-miR-5003-3p, hsa-miR-500a-5p, hsa-miR-501-5p, hsa-miR-502-5p, hsa-miR-512-3p, hsa-miR-514a-3p, hsa-miR-514b-3p, hsa-miR-519a-3p,
hsa-miR-519b-3p, hsa-miR-519c-3p, hsa-miR-519d-3p, hsa-miR-520a-3p, hsa-miR-520b-3p, hsa-miR-520c-3p, hsa-miR-520d-3p, hsa-miR-520e-3p, hsa-miR-520g-3p, hsa-miR-520h, hsa-miR-526b-3p, hsa-miR-532-3p, hsa-miR-548ae-3p, hsa-miR-548ah-3p, hsa-miR-548aj-3p, hsa-miR-548am-3p, hsa-miR-548aq-3p, hsa-miR-548j-3p, hsa-miR-548x-3p, hsa-miR-5581-3p, hsa-miR-5582-3p, hsa-miR-5589-5p, hsa-miR-627-3p, hsa-miR-640, hsa-miR-6511b-5p,
hsa-miR-6513-3p, hsa-miR-6744-3p, hsa-miR-6778-3p, hsa-miR-6790-3p, hsa-miR-6811-5p, hsa-miR-6821-3p, hsa-miR-6875-3p, hsa-miR-6878-3p, hsa-miR-7107-5p, hsa-miR-8063, hsa-miR-8073, hsa-miR-8079, hsa-miR-93-5p
